# imediated

Organism: Homo sapiens
Source: Harmonizome dataset GeneRIF Biological Term Annotations
Set type: biological term
Association: gene-biological term associations from literature-supported statements describing functions of genes
Measurement: association by literature curation

Genes (23):
- AKT1 (AKT serine/threonine kinase 1)
- BLM (BLM RecQ like helicase)
- CMA1 (chymase 1)
- CSMD1 (CUB and Sushi multiple domains 1)
- GSN (gelsolin)
- H2AX (H2A.X variant histone)
- HLA-A (major histocompatibility complex, class I, A)
- HLA-B (major histocompatibility complex, class I, B)
- ITGB1 (integrin subunit beta 1)
- PCSK7 (proprotein convertase subtilisin/kexin type 7)
- PLN (phospholamban)
- POLR1A (RNA polymerase I subunit A)
- PXN (paxillin)
- RAD51 (RAD51 recombinase)
- RND3 (Rho family GTPase 3)
- ROCK1 (Rho associated coiled-coil containing protein kinase 1)
- SIGLEC7 (sialic acid binding Ig like lectin 7)
- SIGLEC9 (sialic acid binding Ig like lectin 9)
- ST6GAL1 (ST6 beta-galactoside alpha-2,6-sialyltransferase 1)
- TDP1 (tyrosyl-DNA phosphodiesterase 1)
- TOP1 (DNA topoisomerase I)
- TP53 (tumor protein p53)
- VSTM1 (V-set and transmembrane domain containing 1)
